# nonpapillary renal cell carcinoma

Organism: Mus musculus
Source: Alliance of Genome Resources disease annotations
Evidence codes: TAS traceable author statement

A hereditary renal cell carcinoma that has material basis in a loss of 3p13-pter sequences.

Associated genes (1):
- Flcn (folliculin): implicated, TAS (Flcn<tm1Btt>) PMID:18974783

Identifier: DOID:0050387
Parent terms: is a hereditary renal cell carcinoma
